GOMF_PHOSPHATASE_ACTIVATOR_ACTIVITY
Mus musculus, MSigDB 2026.2.Mm, GO molecular function

phosphatase activator activity

Exact source: GO:0019211

Members (30):
Ppp4r3c1 Phactr4 Ppp4r3b Ppp2r5a Plek Ptpa Ppp4r3c2 Mtmr9 Ppp2r5d Ppp1r15a Cd33 Slc39a10 Ambra1 B3gat3 Ppp2r5b Siglech Ppp2r5c Ppp2r5e Bmp2 Itga1 Calm2 Vrk3 Calm1 Tiprl Gtf2f1
Hsp90ab1 Ppp4r3a Gna12 Igfbp3 Calm3
